Set: PRKRA
Species: Homo sapiens
Database: Harmonizome dataset Pathway Commons Protein-Protein Interactions
Description: protein kinase, interferon-inducible double stranded RNA dependent activator. This gene encodes a protein kinase activated by double-stranded RNA which mediates the effects of interferon in response to viral infection. Mutations in this gene have been associated with dystonia. Alternative splicing results in multiple transcript variants. [provided by RefSeq, Nov 2008] (NCBI Entrez Gene Database, 8575)
Link: http://www.ncbi.nlm.nih.gov/gene/8575
Set type: interacting protein
Association: protein-protein associations from low-throughput or high-throughput protein-protein interaction data
Measurement: association by data aggregation

Genes (434):
ACAD11, ACTB, ACTN1, ACTN3, ACTR3, ADAR, AGO2, AKAP9, ALYREF, ANAPC5, ANKFY1, AP2A1, ARPC2, ASB2, ATG2A, ATXN2L, BICD1, BMI1, BRD8, BRIX1, C1orf35, CAND1, CCAR1, CCDC106, CCDC124,
CCDC137, CCDC86, CCNA2, CDC16, CDC5L, CDK3, CEBPZ, CEP126, CGN, CHM, CHTOP, CLASP2, CLCF1, CNN1, COPB2, COPG2, COPS6, CPSF6, CPT1A, CTNNB1, CTTN, CWC15, CWC27, DDX17, DDX21,
DDX39A, DDX3X, DDX3Y, DDX41, DDX50, DDX54, DHX15, DHX30, DHX9, DICER1, DLGAP4, DNTTIP1, EBNA1BP2, EDC4, EEF1A1, EEF1A1P5, EEF1A2, EGF, EIF2AK2, EIF2B4, EIF6, ELAVL1, EPB41L5, ERH, ESR1,
ESR2, EXOSC1, EXOSC5, FAM120A, FARSA, FARSB, FAU, FIP1L1, FLG, FLNB, FLNC, FMR1, FTSJ3, FUS, GAR1, GDF9, GFAP, GIGYF1, GNB3, GNL2, GNL3, GOLGA3, GOLGA4, GSN, GSPT1,
GTF3C1, GTF3C4, GTF3C5, GTPBP4, H1-0, H1-10, H1-2, H2AC12, H2AC13, H2AC14, H2AC19, H2AC20, H2AC25, H2AC4, H2AC6, H2AC7, H2AJ, H2BC11, H2BC12, H2BC12L, H2BC13, H2BC14, H2BC15, H2BC17, H2BC18,
H2BC21, H2BC26, H2BC3, H2BC5, H2BC7, H2BC9, H4C6, HCFC1, HCFC2, HEATR4, HNRNPA0, HNRNPA1, HNRNPA2B1, HNRNPA3, HNRNPAB, HNRNPC, HNRNPCL1, HNRNPD, HNRNPDL, HNRNPF, HNRNPH1, HNRNPH3, HNRNPK, HNRNPL, HNRNPM,
HNRNPR, HNRNPU, HNRNPUL1, HP1BP3, HR, HRNR, HSD17B10, HSPA1L, HSPA6, HSPA8, HTATSF1, IFRD1, IFRD2, IGF2BP1, IGF2BP2, IGF2BP3, ILF2, ILF3, IRS4, KATNAL2, KCTD17, KHDRBS1, KRI1, KRR1, LAD1,
LARP1, LAS1L, LGALS3BP, LLPH, LONP1, LRRC1, LRRC59, LUC7L, LYAR, MATR3, MAX, MDC1, MED1, MED12, MED13, MED14, MED16, MED17, MED23, MED24, MED27, MED4, MIDEAS, MOV10, MRPL12,
MRPL44, MRPL45, MRPS15, MRPS2, MRPS21, MRPS22, MRPS27, MRPS31, MRPS5, MRPS9, MTA2, MYBBP1A, MYC, MYL6, MYLK2, MYO1C, MYO3B, NAT10, NBPF8, NCBP1, NCOA3, NEFH, NISCH, NKRF, NOC3L,
NOP10, NOP16, NOP2, NOP53, NOP56, NRIP1, NUCLEOLIN, NUP205, PABPC1, PABPC1L, PABPC3, PABPC4, PABPC5, PABPN1, PBRM1, PCBP2, PCID2, PDCD11, PELP1, PES1, PHF5A, PIK3CA, PIK3CB, PIK3R1, PIK3R2,
PIK3R3, PIK3R4, PKP3, POLR2G, PPP1CC, PRDX3, PRDX4, PREPL, PRKDC, PROSER2, PRP4K, PRPF31, PRPH, PRPSAP1, PRRC2C, PSMD1, PTBP1, PTCD3, PURA, RABEPK, RACK1, RALY, RB1, RBM10, RBM14,
RBM25, RBM34, RBM39, RBM43, RBM47, RBMX, RBMXL2, RMDN3, RPF2, RPL11, RPL12, RPL13AP3, RPL14, RPL15, RPL17, RPL18, RPL18A, RPL19, RPL21, RPL22, RPL23, RPL23A, RPL24, RPL26, RPL26L1,
RPL27A, RPL28, RPL29, RPL3, RPL30, RPL31, RPL32, RPL34, RPL35, RPL36, RPL36A, RPL36AL, RPL37A, RPL38, RPL3L, RPL4, RPL6, RPL7, RPL7A, RPL8, RPLP0, RPLP1, RPS10, RPS11, RPS12,
RPS13, RPS16, RPS18, RPS19, RPS2, RPS20, RPS21, RPS24, RPS25, RPS26, RPS27L, RPS3, RPS4X, RPS4Y1, RPS5, RPS6, RPS7, RPS9, RPSA, RRBP1, RRP12, RRP15, RRP1B, RSL1D1, RTCB,
RTRAF, SCN1A, SERBP1, SETDB1, SF3A1, SF3B3, SF3B4, SF3B5, SHC1, SIN3A, SIPA1L2, SIRT7, SLC25A4, SLC25A5, SLC25A6, SLC7A6, SMARCA5, SMARCC2, SMC1A, SMN2, SMPD1, SMPD2, SMPD3, SMTN, SND1,
SNRNP70, SNRPA, SNRPB, SNRPC, SNRPD1, SNRPD3, SNU13, SNX5, SON, SPRR1B, SRPK3, SRRM1, SRRM2, SRSF1, SRSF2, SRSF3, SRSF4, SRSF5, SRSF6, SSB, SSR1, STAU1, STAU2, SYNCRIP, SYNGAP1,
TAF1, TAF15, TARBP2, TCOF1, TEX10, THOC6, TIRAP, TOGARAM1, TOLLIP, TOP1, TP53, TRIM24, TUBA1A, TUBB, TUBB4B, U2AF1, UBC, UBE2I, UPF1, VIM, WDR18, WDR6, WDR62, XRN2, YBX1,
YBX3, YWHAB, YWHAE, YWHAG, YWHAQ, YWHAZ, ZFP28, ZNF346, ZNF746
